GO term: snRNA import into nucleus
Species: Caenorhabditis elegans
Database: Gene Ontology annotations
Description: The directed movement of snRNA, small nuclear ribonucleic acid into the nucleus.
Identifier: GO:0061015
Parent terms: is a RNA import into nucleus; is a snRNA transport
Aspect: biological process
Evidence codes: IEA electronic annotation

Genes annotated directly (1):
- F23F1.5 (Snurportin-1): involved in, IEA
